Annular Epidermolytic Ichthyosis 1
Rattus norvegicus, Rat Genome Database disease ontology annotations

A disease characterized by the development of widespread erythematous blistering in the neonatal period or early childhood that subsides over time. Caused by heterozygous mutation in the keratin-10 gene (KRT10).

Identifier: DOID:9004887
Synonyms: AEI1; CIEHK1
Parent terms: is a Annular Epidermolytic Ichthyosis
Evidence codes: ISO sequence orthology

Genes annotated directly (2):
- Krt1 (keratin 1): ISO from ClinVar PMID:14708600
- Krt10 (keratin 10): ISO from OMIM; ISO from ClinVar PMID:25741868
